Regulator: ZNF160 (zinc finger protein 160)
Species: Homo sapiens
Database: RegNetwork

Targets (1):
- TLR4 (toll like receptor 4)
